DMBA
Homo sapiens, DSigDB

Evidence: text mining of abstracts

Genes named with it (17):
- BCL2 (BCL2 apoptosis regulator): PMID 21165578, 23404339, 20675265, 22126613, 22776109, 20537511
- CYGB (cytoglobin): PMID 22570863, 22076773, 23720884, 20621368, 24791415, 23393344
- SOD1 (superoxide dismutase 1): PMID 24345503, 23058484, 24067283, 20454814, 23777707
- TP53 (tumor protein p53): PMID 20689586, 20689586, 22349513, 21887248, 21926108, 22126613
- VEGFA (vascular endothelial growth factor A): PMID 22983718, 19629015, 24284098, 20699413, 23385063
- RNASEH2A (ribonuclease H2 subunit A): PMID 23394444, 20454814, 22893789, 22893789, 23835587, 22248470
- SLC7A1 (solute carrier family 7 member 1): PMID 24345503, 21800499, 22033431, 23058484, 21147816, 20043260
- CYP2C8 (cytochrome P450 family 2 subfamily C member 8): PMID 20171256, 22570863, 22570863, 23292798, 23292798, 23292798
- CDT1 (chromatin licensing and DNA replication factor 1): PMID 22076773, 22076773, 20849464, 23717041, 23254912, 23254912
- LDHA (lactate dehydrogenase A): PMID 21800499, 20449542, 20449542, 20043260, 21988428, 23777707
- CASP3 (caspase 3): PMID 24874842, 23404339, 22776109, 20537511, 22552717, 21667019
- TSC1 (TSC complex subunit 1): PMID 21276406, 23936539, 22349513, 21926108, 20849464, 22491752
- REXO1L1P (REXO1 like 1, pseudogene): PMID 21800499, 20043260, 21667019, 23142797, 22318307
- PCNA (proliferating cell nuclear antigen): PMID 21165578, 22752388, 21887248, 22552717, 23233294, 25033381
- GPX1 (glutathione peroxidase 1): PMID 21800499, 22033431, 20043260, 21028942, 21667019, 23142797
- ABCA1 (ATP binding cassette subfamily A member 1): PMID 21887248, 24503444, 21220488, 20935675, 20935675, 23385063
- PLAT (plasminogen activator, tissue type): PMID 23621016, 23293468, 23390568, 21887248, 24503444, 20454814
